microRNA set: ITFG2
Species: Homo sapiens
Database: miEAA, NPInter mature

microRNAs (13):
hsa-miR-339-3p, hsa-miR-1197, hsa-miR-874-3p, hsa-miR-665, hsa-miR-7-2-3p, hsa-miR-200a-5p, hsa-miR-342-3p, hsa-miR-146b-3p, hsa-miR-18a-3p, hsa-miR-1226-3p, hsa-miR-338-3p, hsa-miR-4267, hsa-miR-141-3p
